Organism: Homo sapiens
Source: TFLink, small- and large-scale evidence (part 3 of 4)

Targets, continued:
LLGL1, HEATR6, ITFG1, MSH2, MEX3C, KLRK1, TBC1D17, CENPT, GLB1L2, MARCHF7, ATP1A4, SLFN5, TEX36, XKR6, FGFR3, NPEPPS, PRICKLE3, TANGO2, AVPR1B, AARS1, USF2, TBC1D13, PHF20L1, POMGNT2, ZNF367,
ARHGAP44, CCN4, FAM220A, FAM47E, GGTLC1, ZMIZ1, SLC1A3, TRIM41, SSH3, MSRA, CCDC88A, PDCD1, DSTN, TSC22D2, SBSN, SERPINB1, BRAT1, SNRNP40, DENND2D, SPRYD3, IQSEC2, KIF20A, NRBP1, CBR4, PPP1R26,
CLIP2, CLEC16A, MGME1, CCNG2, PPDPF, PPP2R5B, ZNF525, CPEB4, GATD1, DUS2, TET1, VPS13A, GRB10, SDHA, SLC35D2, ERICH1, PCBD2, FBXO27, TLCD3B, C18orf32, KCNA6, ROBO4, CBLN3, UBE3C, JMJD7,
POP1, ANKRD24, RPS8, USP7, TMEM120B, FAM229A, B4GALNT1, BBOF1, COX16, LMAN1L, ETV5, PPP1R27, PCIF1, ARHGAP31, PAX7, ATP6V1A, GFUS, SH3D19, CACNB3, POLR2K, BBS7, TSPAN10, LAMA5, DOK1, MARCHF6,
GPD1L, TP53RK, MEIG1, TSPAN6, FAM163B, MRPL20, NSMCE3, SLC39A9, HECTD4, BET1L, BCAR3, STIMATE-MUSTN1, SNRNP25, DAZAP1, ULBP2, FARP2, ABHD6, FBXO31, PLEKHO2, SMAD3, NR3C1, ZBTB16, DNAJB11, GLTP, ADAMTSL4,
C17orf113, ZSCAN10, DNAJB5, BRIX1, REM1, MTOR, ZNF821, TTC31, KBTBD8, BCL3, LYSMD1, KIAA0513, TXN2, CIP2A, CALCRL, SLC20A1, CAPN2, RMDN2, PTRHD1, QTRT1, ZNF879, PPP1R13L, VCF2, IGLV3-19, RPS21,
PLBD1, TNFRSF12A, ZFP90, COPS6, SCARA5, AAR2, SHARPIN, SPATS1, PPP1R3F, SNRNP27, MCEE, ALS2, HEXIM1, SCN4A, NELFE, SMCHD1, OXT, WNT2, ASPN, C9orf152, DACT3, ASL, PSRC1, SCAF4, ESYT1,
WWTR1, DZIP1, ITFG2, CLPSL2, ALOX12, INKA2, SLC35A2, ATG14, TIMM10B, SESTD1, ZSCAN20, TSHZ1, PCK2, ANKHD1, MED9, LAMA2, CLCN7, SMPDL3B, H1-5, FRS2, DMGDH, CAMK1, ELOVL2, KCTD16, ATP5PF,
FKBP1A, CFL2, SNX8, ACYP2, MAGOHB, BMP8A, C9, OOSP3, BANF1, ZNF558, TMEM51, CEACAM16, TRIQK, EFNB3, RGS3, TREX1, TNFRSF8, CPNE7, CAMK2B, SCML4, PIGBOS1, PPA1, RBM8A, MKNK1, TCN2,
BCAT1, NMNAT1, EFHC2, C1orf52, TGM7, ACER1, INPP5B, C1orf122, ASPG, PIGC, USP2, KIAA0319, BCAN, NRGN, GLI3, PEX19, IL27, ANP32A, MARK3, PDE3B, FNDC3B, CMBL, ILDR1, CD22, FGFRL1,
GRINA, FBXO21, ANKZF1, CYB561A3, POLG2, HEMGN, ATG9B, NTS, STXBP5, ALDH1L1, MRAP, CHCHD7, DCBLD2, ANO7, RPL18, DRG1, TENT2, KBTBD4, SORT1, ZNF260, KRT77, BRI3, GEM, ATP1B2, ARL14EPL,
LOC730098, DTNBP1, DHRS1, FSCN1, BTBD2, CD8A, NSMCE1, NOTCH3, MRPS22, EHD2, PABPC1L, ANKDD1B, TGIF2, CIBAR1, FOXN1, IKZF2, TRMT1L, PPP1CC, ARHGEF12, MRPL35, MIER2, URB1, ATF3, CTTNBP2NL, DDX55,
NPTXR, TNS2, TARBP2, PDCD10, SMARCE1, TGFB2, ELN, AURKB, ZNF75A, LCORL, LXN, FKSG49, MGAT5B, MFSD11, SNX14, LRRC75B, C19orf47, ELAPOR1, PDZRN3, EMC7, ITGAX, FAM222B, NAB2, RPL26, WNK4,
IL1R1, ARHGAP25, CDYL2, CD151, CRBN, RPS6KB2, SNX1, GALE, LATS2, PRAM1, MSLNL, GNA14, ALKBH5, CNDP2, RBM24, TIMELESS, MMRN2, TMEM243, LY6E, PKIB, ZNF672, ENTPD8, CTSB, ZNF517, QRICH1,
RPRD1A, ACP2, FBXL12, SUSD4, F7, BMAL1, TBX3, SETD4, EMB, POU6F1, USP14, ASPM, ZNF276, GRB2, ANP32B, ADGRF4, ATP6V1G2-DDX39B, TBC1D8B, D2HGDH, SFTPB, PYM1, FSD1, OTOP3, TCOF1, ZNF557,
NOSTRIN, PRUNE1, ORAI3, HBD, SLC2A1, CD163L1, C2CD3, DRC3, RINT1, FOXI1, SLC18B1, PIM2, GYS1, HTR6, MVB12B, CMTR1, OLA1, SYNE2, MYBL1, MSRB3, SEMA5A, PPDPFL, DRAXIN, NEIL3, NPRL3,
EAF1, ARPC2, SLC12A2, ICAM3, TEF, FBXL14, TAGLN, N4BP2L1, FEZ1, CHCHD2, YEATS4, RAB11FIP3, DAG1, TADA1, SERPINA10, SGPL1, KIFBP, CREG1, ALKBH1, IL24, DGKH, PALM3, CYB5R1, KLF5, PDLIM3,
NCAPH2, RHOG, NEMP1, YPEL2, NBPF11, PACSIN1, DHX9, DIDO1, ITM2B, DCAF17, FXYD1, P2RY6, OVOL1, SFXN4, WT1, MYBL2, TFR2, NEB, VMA22, PLCD3, TAFA4, STRBP, FIP1L1, BRCA2, PIP5K1A,
PARD3B, GARIN5A, NPL, EMC6, MYL12A, CENATAC, ATP8B4, CIMIP1, UGP2, ABHD5, IQCC, ACOXL, GDF15, SNX29, ARSB, LYRM2, LMO7DN, CXCL2, HMCN1, CYP51A1, OSBPL9, TMEM198, FOXRED2, PCBP1, MPZ,
SEMA4A, KLHL12, CFAP46, TACC1, SPAG4, GNGT2, CSRNP1, CSNK2A1, TXN, MPI, ADISSP, JUN, SLC25A5, CPNE4, CCDC83, RSU1, FOXO1, SYPL2, SH2D3C, AK2, LRP5, THBS1, CAMK1D, AHCYL2, COQ5,
CCND2, FCHO2, LYVE1, HCFC1R1, RILPL1, STS, SLC30A1, ERGIC3, BET1, ARMC9, CALML3, SPTBN1, PCF11, KDM1B, CTDSP1, TIMM21, SMARCD1, LSM4, VPS35L, MRPL51, BORCS5, KIAA1614, SYBU, ERP44, PSKH1,
RBMS1, RSAD1, GVQW3, FAM107A, CCAR1, ITPRIP, MARCHF5, MEAK7, ZNF551, SMARCA5, NDUFB8, USP8, SOX7, NUBP1, RHBDL3, TMEM263, NUCKS1, RAD51C, ANKRD39, PEX13, RHEB, ZC3HAV1, AKIP1, TRIO, NPFFR2,
NDUFS4, MUS81, NOC4L, PLIN3, KRABD2, C6orf120, HSD3B1, EXOC1, ERCC6L2, GNB2, NAA25, SLC14A1, CSNK1A1, SERINC3, EXTL1, TBC1D23, QKI, MATCAP2, ZBTB25, PARP6, PSMC1, PAIP2, CNOT3, ZC3H7A, UFSP2,
SLK, LRIT3, LTC4S, ACRBP, CERS5, TNNI3, DNAJC30, SET, NGEF, RBCK1, WDR44, CPB2, CTDP1, CHAT, SEC16A, MX1, TEP1, ANKRD37, DYNLT3, CDKN2C, PKM, RGS12, SKA1, TMEM213, RASSF7,
TLCD1, S100A9, IFT56, GALK2, EXD2, C19orf12, PRR14L, HMGN2, SELENOW, LRRC52, TEX56P, CERS6, ADAM32, CXCL3, PIP5KL1, SLC25A20, ZNF143, GNAS, PHYHIP, WNT5B, LIM2, ZNF768, CD83, SOCS6, LAMA3,
AP2S1, PABPC4, FHIP2A, TMSB10, MYO1A, MTA3, SZRD1, ZNF724, HPDL, NUDT16, ADCYAP1, F3, STON1, NEO1, BRD4, SLC16A5, PLCG1, DUSP13B, TBCC, MLPH, PPP1R3D, CRLF2, VAMP2, ADGRE5, SLC2A10,
ADAT2, MTMR9, CNNM3, PCYT2, VWCE, TRABD2A, GLUD1, CGB7, NBPF15, EFCAB13, YAE1, VASH1, GARIN1B, DAPK3, ADAMTSL1, TMEM238L, MDS2, FASTKD1, APOA2, LGR4, ACHE, CLPB, FHL3, NAALADL1, SP7,
PAK6, SLC25A42, G6PD, SURF6, STAM2, SUPT7L, BHLHA9, RRAGD, RCOR2, SBNO2, AGAP1, CD3D, CCDC91, ALG14, CCDC42, BRPF3, BFAR, ADGRD2, NSMCE4A, OSR1, HMCES, CDK2AP1, SLC22A9, TTC21A, CFAP251,
PSMG1, SPMIP3, TBC1D7, NR2F1, RCCD1, PIGO, CASKIN1, PIK3C2B, SMAD7, CNOT4, UBE2D1, MED24, UBB, TMEM150C, MORF4L1, ENTPD7, METTL17, NR0B2, RGPD8, KIF1B, SEMA3C, IGKV6D-41, DDAH1, ZNF764, SGCA,
BSN, AP1B1, UBR3, GYPA, CDK11A, PLCL1, HIPK1, NCOR2, PES1, MARVELD2, TNPO1, KCTD5, APOB, PNPT1, ZNF266, NOC3L, RNF41, RPS6KA6, ADAMTS18, TAF1D, CNPY1, PTP4A1, ABCA9, TANGO6, RTF2,
ZFP2, NDE1, BBS12, CDC37L1, PQBP1, ZNF563, BCL7C, NCDN, FAM43A, SHISA4, DCLK2, COLGALT1, CREBZF, PRDM10, FBXL9P, RSRC1, DTX3L, ADGRG3, BEND3, HOXC13, HSPA1L, TOMM40, SELENOI, NUDT3, GBP5,
LRRC8C, CD34, ZNHIT2, SMC3, RTEL1-TNFRSF6B, CHD2, SPOP, SYT7, PHLPP1, LIN7B, CRISP3, R3HCC1, ZNF345, TMEM260, GTF2A2, ATP2B3, SP2, SNAI1, CD79B, USF1, LNPEP, IFRD2, RPE, ALDH3B2, MTF2,
COX8A, FOXN2, CEBPZ, ENC1, IL1RAP, COA1, EOLA1, ZDHHC8, RBL1, EIF4G3, TMEM126B, DUSP5, PNCK, TFAP4, EEF1B2, ARPC1A, OLFML3, PRDM1, HDAC6, NUP107, PGD, DENND4B, DPH1, CCDC28A-AS1, CCDC90B,
SAP30, VPS37A, CIMAP3, DDIT4, PRKG2, IRGC, CDKL2, PRKCQ, SCAF11, LPAR1, GPN3, CRPPA, TAF2, ARPC5L, PDE2A, CAMKK2, TOR1B, CREBBP, MRPL10, MAP3K5, TMEM63C, ARMC5, PDZD11, CRYZL1, POLR1E,
KCTD13, SESN3, EGLN2, MORN1, MTMR10, RPS25, YME1L1, LYN, HDHD3, BCL9L, TSEN2, CSTF2T, GRK2, P2RX6, PC, RAB22A, MAPKBP1, BTBD1, CFAP298-TCP10L, SHBG, ZNF415, ZNF280D, TEAD2, CDC42BPG, A2M,
XAB2, HTRA4, SPARC, TAF3, CTNNB1, TXNDC15, SLC23A3, NOP14, EXOC3L4, MAP6D1, MB21D2, MAPK9, CRACR2B, TMEM144, TLL2, WDR27, EXOSC5, HS3ST3A1, MTLN, GPHN, PHYKPL, MGST1, EXOC6B, MRPL27, CAAP1,
SEMA4G, WNT16, ZFYVE28, PIAS2, GSTO2, FZD4, KLHDC8A, CNTNAP2, PRCP, SYK, PLPP5, YLPM1, DLX3, TBC1D30, EBAG9, POGZ, ARSJ, PLLP, TASOR2, FTSJ1, MAP3K20, CNBP, ING3, PKP2, TGS1,
TOMM70, FNDC3A, CHRNA10, TMEM267, TRAJ23, CBX8, CELA2B, ERP27, SLC60A2, ACSM2A, LAMP3, CHURC1-FNTB, VEGFD, MGLL, RNPEP, BORCS7, NXPE3, YRDC, MRRF, NCBP1, PDSS2, VASH2, TXK, PYCR2, LGI2,
S100A1, ARPC3, NDUFAF2, KNL1, FRY, AIMP1, LINC03043, PHF21A, TSN, BCAR1, CNN3, VIL1, OSBPL5, AP5B1, NANOS3, POLR2C, HSF1, SNX17, TM4SF4, ANTXR1, SPIRE2, PACSIN3, SPDEF, SRRM1, CBL,
ANTXRL, MGAT4B, DNAJB6, PDCD2L, GTSE1, PTPRS, SYT1, GNG5, TCAIM, NDUFAF7, SDR42E1, NAGA, APBA2, NME1, METTL25, FBXL20, CCNL2, LCAT, CTDSPL, NACAD, CHD1, MED4, EFNA4, NDUFB1, SOCS7,
ZMYM3, RPS3A, SLC25A35, VWA5A, PWWP2A, ZNF630, AGT, NPM1, TFG, IGSF5, NR1H2, CCP110, KNSTRN, CAVIN3, TRIM11, CITED2, GSTM3, ANO9, SP1, TNFRSF11A, SLAIN2, PGF, MNS1, NEK2, CA13,
B3GAT3, ACAD11, SPRED3, SIRPB2, ANKRD40, EIF4G1, VGF, PEMT, IRAK1, USP12, SRD5A1, ABCB9, SACK1G, TMA16, FBF1, ZFP36L1, HDC, SMAD1, ERC1, NCOA7, PPARG, PDE9A, KDM6B, BPIFB1, NDUFA7,
RNF145, CAPZA1, ZNF487, ANKRD11, ZNHIT1, COMMD10, CACNB4, SLC1A5, HBP1, PLEKHA2, JAK1, PARD3, LSS, DNAJC1, SETDB1, AGPAT2, TCF3, FER, DERL1, ADRA1A, LILRB3, KLHL23, KRAS, MRM2, OAZ3,
SMARCC1, UQCRQ, PRRT2, SLC35D1, RBFOX2, ATOH8, FIZ1, TXNDC8, ARHGAP26, MRPL37, CENPS-CORT, TSKS, RCN3, DCTN4, BDH1, ARMC10, RTL6, EMC8, LAMTOR2, ADGRB2, C6, PROKR1, RAPGEF1, WFDC2, CUL9,
ADPRS, ZWILCH, LRWD1, CARM1, MPP3, HTR2C, CSNK1G2, PGLYRP2, GCAT, HPS1, COL11A2, ZNF780A, BAG1, COMMD5, DARS1, FNBP1, ABHD17A, FAM169A, SPNS2, TTC39A, HYPK, FKBP11, SUMF1, MOB3C, PTAR1,
PAPOLA, RHAG, ZBTB49, IMPG1, SGO2, HYCC2, PLD4, SLC30A5, THBD, LPXN, DNHD1, OPTC, MED23, MAGEC1, ICA1, SFTPC, FGF8, SERPINA3, VPS4A, MRPL21, CCDC192, TUT7, VCPKMT, KREMEN2, SLC17A5,
PGAM5, VCP, ITIH1, RSPRY1, IGLV3-1, MYPN, EFNA3, BPI, ASIC3, WWP2, FILIP1L, CACNA1I, NDUFS7, ZNF227, DAP, MTRR, MAP2K3, EIF4A3, BAIAP2L2, C14orf93, STOX1, ZNF277, YBX2, TWIST2, BTG2,
TPRA1, WFIKKN2, ARIH2OS, ITPK1, RNPEPL1, PTPN14, PTPN18, SAA2, TNNT2, INO80D, PPIH, NDUFAF5, MYO1G, SUB1, NT5DC3, CDON, SUCLG1, TP73, LUZP2, DOCK7, RNF123, DAB2, HACD2, ZMAT2, GTF2IRD1,
ACOT2, SPRYD7, POLA1, PMPCA, SIGLEC15, NDUFV1, LIMD1, SRSF11, EHD1, MYL4, PLCXD1, UBFD1, COL8A2, ACTR2, ERCC8, SLC35H1, CYP11B1, SH2D4A, TUFT1, BRF1, RHBDF1, ATP5MJ, SPON2, LOX, CES2,
DDIAS, PNLIPRP1, WNT9B, RBM5, ZER1, ID1, COL9A2, NDUFS5, C1QTNF1, IRX4, ACVRL1, UBXN8, ABCD3, MT-ATP8, NUP58, UBASH3A, SNRPE, SEPTIN5, C16orf86, GNL3L, ACP5, NPHP1, TMEM222, ZNF790, HAUS1,
ANK1, CENPP, RIC8B, ZNF79, VASP, CDK5RAP1, RAB2A, HCN3, NAT9, PUS1, F13A1, KCNH8, LRRC63, LCA5L, CAMK2N1, FDXR, C1orf232, MYOM2, PGAP2, PHKA2, NEMP2, CDCA7, SLC4A2, LIMCH1, SEL1L2,
TGM2, AP2A1, ANKRD65, PRPS1, PRR35, UIMC1, RNFT1, TMEM266, PIKFYVE, SMIM5, COLEC11, HTR3A, STRADA, ADGRA1, MMACHC, SLC38A9, TRAJ5, BMPR2, SGPP1, TSGA10, NIT1, PSTPIP2, SPG11, GBA2, PTBP3,
TUBE1, SMC1A, BMS1, CIAO1, UBE2Z, SYT16, ZNF138, PFDN1, CCNA2, GALNT17, TRMT5, RBM33, TYW2, SOCS5, MCRS1, ST3GAL5, CCDC71L, PPM1D, PTPN21, ZNF837, HSCB, KDM3B, C19orf33, TDP1, ZNF226,
LRRC25, WNT7A, GDAP2, ATP5PO, CPLX2, FEN1, WDR47, FXR1, SIAE, TOP3B, IRGQ, DYNLRB1, AGAP2, TMEM119, MLLT6, NEURL3, PMVK, SEC14L3, CHCHD1, FGG, PPP1CA, SYT8, TAP2, SLC31A1, RACK1,
FAM25G, HRAS, PLEKHH1, LARP4B, LMCD1, BLOC1S4, MELTF, PDE12, NOL12, MTHFD2, PSME3, GLCE, FSIP1, RCC1, THNSL2, SORBS2, PANK2, FBXO33, ZNF524, CD59, PLPPR3, TMEM203, JTB, SGTB, ARFGAP2,
AP1M2, TRMU, ZNF443, GPATCH11, SEC14L2, KCTD17, TIMM22, AKR1B1, GRK3, RCN2, IGLV3-32, PTRH2, PRKCSH, IGFBP2, ARL11, DDO, RRM2B, RABGAP1L, COX7A2, FRMD5, TRAF1, STPG1, ARF5, FDX1, MBOAT7,
DHTKD1, SLC19A1, TRAPPC10, MYO9A, KLHL7, ROM1, HMGN3, USO1, PHACTR3, WDR70, ZNF430, PTGES3L, BCOR, SEMA3F, ZBTB35, SEC23IP, ALG1, MME, FCHSD2, DHX29, LIPC, L3MBTL3, LEKR1, MAPT, POLR2D,
PYROXD1, RIOX1, SAXO4, TNK2, PAFAH2, CFH, CCDC170, HOXA5, DUSP3, TMTC4, MATN4, PLEKHG4, RRAS2, C20orf173, EEFSEC, FAM227A, GTF2F1, TCEAL4, ZSCAN25, BTN2A1, MSRB2, FLNB, RANBP1, NEBL, RSPH1,
PIP4P2, NBL1, SEC23A, ARMCX6, SRP72, UBXN10, SLC35A4, SP3, BCO2, CTNNAL1, CTNND1, SAMD8, SAE1, SYNE1, KLK9, SPINDOC, GPATCH1, POU2F1, CAPN11, TOR4A, PRDM6, BRIP1, PLAG1, LRRC59, NFXL1,
HEY2, SLC66A2, SPTB, ABHD15, SS18L2, ZNF281, SNW1, TRIM22, HOXB5, SAYSD1, OCRL, SNRNP70, UBQLN4, ZNF566, MYO5B, NRK, NLGN2, COPS8, SDR39U1, HR, CARD14, NEK10, OSER1, MED12L, NIPSNAP3A,
ZNF16, MYO9B, SGMS1, IGLV2-18, TMEM18, VTA1, LETMD1, TMEM9B, TSC22D3, CHPT1, TMEM37, MMP24OS, C17orf67, SLC25A48, SLBP, UHMK1, GMFG, BCL2L12, TSNAX-DISC1, DOK3, SPAG1, FBLN7, FAM32A, TRRAP, RPS6KC1,
TTC9B, KLHL5, ASTN2, HTR5A, PURG, SNX10, PCSK1N, SLC9A2, NTPCR, SOCS2, HDDC3, OGFRL1, FCGR2A, ABCA13, C5orf47, SACK1H, SRCAP, ADSL, REXO2, SINHCAF, HMGA2, EPS8, RPRM, CAPN8, SUV39H2,
ZFPM2, PYGO2, C1orf167, CYP4B1, RAB43, DCTD, PSMD5, RBPJ, GALNT10, MLKL, RLBP1, ACBD3, HOOK2, ZNF875, DHRS3, AGPAT3, FRMD4B, PIGT, MINAR2, ARL8A, SRI, NAA30, MAD2L1BP, AFAP1, TTC21B,
LAMB2, SPEF2, ACAN, TAP1, MS4A6E, RPLP1, ZNF527, CA1, ZNF577, GCNT3, RAB28, YTHDF1, PGK1, ZNF254, LGALS4, ADIPOQ, PTDSS1, UBE2G2, CCPG1, HAGHL, SULT1A1, ACTL6A, IL17REL, PCLAF, ANKRD33,
VAPA, GIPC1, FRA10AC1, EIF5A, RPS15A, ABCB6, ZNF605, UXS1, AFG2B, GALNT3, EGFL8, ZNF418, KIF2A, ARL14, LONP2, MMS19, ADAM22, SLC71A2, NUF2, KIAA0319L, FN1, NLRX1, DNAJC16, PIK3R4, TBC1D12,
CISD3, TSPAN4, C3orf86P, EIF1, RAB7A, INMT-MINDY4, FAM120B, FAF2, SEC22A, FES, CEACAM6, HYI, FAM171A1, BNIPL, MSL2, LRRN4, TMEM247, KIF4A, TSC22D1, MRPS31, RSF1, OTUB1, CFAP58, MT-CO1, LIN54,
GMPPA, UBAC1, TYW1B, FUBP1, SCUBE2, LZTS2, PRDM15, TTYH3, TSLIG3C, DNASE1L2, MECR, PTGES2, TXNIP, TNFRSF18, SLIT2, EIF1AD, BECN1, PLAA, KCTD21, CDS1, ZBED8, SETD5, KMT5C, HLA-F, ZNF343,
RAB9A, PFKFB3, CHP1, KIF13B, SEPHS1, UBC, FXYD5, PLXND1, MRPS34, DNA2, RAD50, BEGAIN, MRPL9, MYL12B, ABCC4, ASAH2B, MLLT11, PADI4, GNAI2, POLDIP2, DEDD, ZNF846, CEBPE, TRAPPC12, ALG11,
RPL30, ZSCAN29, CYREN, RAPGEFL1, SELENON, ARF3, PHF14, CAPN1, H1-4, PLA2G6, IGLV4-69, RENBP, TGOLN2, HCCS, PCDH10, EXOC8, SLCO2B1, ACTR8, ZNF217, ZNF136, CLK2, CALHM1, PLAGL1, C9orf78, TSPAN31,
ZNF585A, UBE2F, ELP1, CCDC136, ZFHX4, PRKD1, PEAR1, CEBPG, ALDH6A1, PRRT1B, PTPN23, ARIH2, GIMAP5, GNG10, PIP4K2A, CEP43, NOP2, THRSP, DDX54, NEURL2, ZEB2, IGF1, LTN1, LOC441493, RAPGEF2,
SYT3, PSMD14, CDC50B, ZNF518A, H2AC6, CHST2, TCIRG1, DGAT2, TRAK1, CNIH3, SH3BGR, ZSCAN16, NFKBID, GLG1, C10orf55, HACE1, GRM8, DLL4, AASDHPPT, MVB12A, CAMK4, SNAPC5, MGMT, SCML1, CACUL1,
PEX1, PABPC1, RTP3, IQSEC1, FRS3, SLC23A2, PTGDR2, UBAC2, EMC2, ITSN2, CCDC134, MPP7, TMEM87A, EMP2, FAM91A1, KCNH3, THAP2, ATAD5, ITGB1, SCYL2, TCERG1, KCNQ1, COG7, NR2E3, MTRF1L,
ME3, KANK3, YPEL4, TTC6, CATSPERG, KYNU, DNM1L, SNX32, IQANK1, CACNA1C, ASIC1, CDK5R2, MRPS35, PSEN1, PHLDA2, DBI, PXMP4, PPHLN1, TMEM52, COPRS, PSMD4, MAD2L1, ERLIN2, ADHFE1, ELOVL4,
CTU1, PDS5A, IGLV3-10, CASTOR1, CYP4F22, ZMYM5, PLRG1, SIRT4, H1-3, RPL7A, DIP2B, SERINC2, RPL19, ICA1L, FOXM1, ALKBH8, EED, EFCAB6, KCNAB3, JMJD8, CNOT8, SH3PXD2B, DNAJC5B, C8orf33, PCCB,
SAXO5, NRCAM, FCRLA, CDC23, INAFM1, MS4A6A, FADS1, RBM4, IL19, RPL26L1, GOLGA6A, TCF25, TMEM14A, EPSTI1, CLCA1, TBC1D19, RDH11, PRKCZ, BCLAF3, CECR2, ARFIP2, ALDH16A1, FBXL4, ZNF606, ITGB8,
HMX3, STYK1, GPR183, GLDC, SNX31, CD3G, HSDL2, FBXO6, ZNF761, THUMPD1, FBXO34, BCKDHA, NDUFA12, PRRC2A, CD302, NMNAT3, TEDC2, DSCAML1, PI4KA, GPIHBP1, KRTAP5-5, ZNF33B, S100A6, DNPEP, ARHGEF26,
ZNRF3, PPARD, SYNGR2, KATNB1, ATP8A2, ANKRD2, TMEM212, PMFBP1, KLRG2, ZNF730, ENO1, IPPK, ATR, TROAP, ADH1B, CENPU, PLA2R1, C1orf226, CBX7, NUDT14, DIPK1B, SPINT2, KLHL28, CCDC180, ACYP1,
KLF9, TRIM71, VBP1, PXMP2, PAK1, GLDN, CEP135, SETD6, QDPR, CRCT1, ALMS1, GADD45G, CALCOCO1, EXOC3L1, OST4, EXD3, SH3BP1, FAM117B, LRRIQ3, NUDCD3, C8G, GOSR2, SPI1, RNF115, AGPAT4,
KHDC1, CERS1, DTL, ACOX1, EHHADH, SGCE, GALNT7, TSEN54, CNKSR3, ELAC1, VDAC3, MED18, IBTK, DUSP19, GRPEL1, DDX39B, C1orf56, ZNF483, ZNF865, RBP5, PAK4, VHL, SLC5A3, KRT8, ZNF175,
MBTPS1, C19orf73, PLGRKT, CAPZB, EXOSC6, TANK, ZNF326, IMP4, UNC93B1, FOXN4, SMCO4, MOB3B, PGAP6, VPS37C, ERN1, ABLIM2, SPTA1, APMAP, ICMT, CDHR2, GAR1, ZNF253, SMUG1, COX18, SIRT6,
ALK, SCFD2, FARSA, ZNF829, POLR1G, ALDH1A3, SDSL, C2orf69, ARAF, CLMN, AREG, ASNSD1, TGIF1, SLC4A3, TEX30, FRAT2, CDC14B, CTDNEP1, SNX3, PINX1, IFI27L2, KIAA1217, PTK2B, JARID2, SEMA4C,
ATP4B, SULT1B1, ZFP36, GRHL1, PDK4, CCSER2, RAPGEF3, PRR23A, TPP1, PTGR3, MED31, TTBK2, SMIM10, MS4A14, SSR2, GAL3ST4, GCGR, TIMM23, SOCS1, DHX34, PDE1B, IFT57, TASOR, MCCC2, FLVCR2,
DNAJC2, H2BC26, SAMM50, ACAD10, NFKBIL1, POLR2G, BICD1, SLC9A1, SGSM3, NDUFC1, KIF3A, ZNF107, RALY, PRRG4, CCDC78, IGFBP7, HACL2, AKR1B15, SGMS2, GCN1, ATRAID, DHX37, PANK3, ADAM15, NUP43,
TMEM135, TRIM39, NDST1, RNF208, CDC42BPA, MRPL33, CTPS2, LRRC1, CCSAP, GRPEL2, RHBG, EBPL, SPATA33, NKAPD1, NANP, SOCS4, PIP4K2B, SPATA20, CHD3, RPAP3, SHC1, BRD3, PHGDH, BLZF1, TNFRSF1A,
CAMKMT, ZNF285, RABEP2, SMARCD3, ZBTB48, ANGEL1, NOP56, SUCLA2, AIRE, PGRMC1, PLAGL2, IKZF4, ZYX, NPR3, BABAM1, CALHM2, AMACR, SLCO1B3, CLCN3, SLC35D4, UBE2I, RDH5, GNB4, C12orf57, EGFL7,
APBA1, DUSP21, MOB2, OSBPL10, MCMDC2, RGS2, DCTN5, MTG1, POT1, MDH2, FXYD2, TMEM8B, DNMT1, INTS12, STYXL1, BIRC7, EEF1G, FHL2, MORN2, HORMAD2, PLOD2, PXN, RP9, LRRC40, HRC,
NBEAL1, CRACD, LRFN2, DECR2, PPP2R5D, DRD1, PRPF38B, INHBC, ZNF765, PTOV1, IGLV9-49, HOXB3, ATL1, SRSF10, BNC2, VTI1B, SLC25A34, EPHX1, PPP3CA, TET2, RIF1, MYO10, CCL25, PSMB10, NUPR1,
SUOX, NPAS2, PDIA3, BUB1, CFAP418, YJU2B, FKSG62, C19orf44, DNAJC13, SRSF3, CYP3A5, SLC37A3, COMMD7, FNBP4, SULF2, IL5, FKBPL, LAMC1, RICTOR, ZSCAN32, RRP1B, LTBP1, SFPQ, BRD3OS, ZFYVE16,
KCNK15, NDUFV2, MAST2, GPATCH3, PCNP, KLHL17, PPIG, OSCAR, FHIP1B, CDK16, TMSB15B, ACOT6, USP37, WDR38, PRR29, CLDN7, DPYS, TCL1B, MAST4, SAV1, TM4SF19, STMP1, IFT80, BLK, TRPC5,
PPM1G, DPYSL2, FNBP1L, FKBP10, CFAP47, NFKBIA, SNX13, GASK1A, OSGIN1, RAPGEF6, SPRY4, NPY1R, HECW1, CMTM4, MOCOS, CCL26, ZNF446, PLSCR2, DUSP23, ETV2, FSIP2, FAM237A, DYNLRB2, TRAF2, YIPF1,
PTPRK, DNASE2, KANK1, HLCS, RNF215, CNBD2, SPOCD1, TBC1D2, HORMAD1, RAPSN, VAC14, CMTM3, LRRIQ1, CDK11B, DRC10, INO80C, TACR1, HSP90B1, SPG7, LGALS12, ZZEF1, GSTCD, ABCA4, UBA7, PPP1R1A,
ZNF696, POU3F2, CROCC, ZNF366, ZC3H13, DYDC1, AK6, ZNF836, AKAP8, RAB8A, ZNHIT3, NCOA4, TSLIG3B, KCNJ10, FBXO11, FN3K, MICAL2, FAM9B, CPPED1, LTK, NGFR, POLH, TMEM268, H1-2, DDOST,
AEBP1, TBC1D10A, PON3, ZBTB7B, PTMA, TRAV16, CACNG7, GCSAML, MEIS2, TRIM72, SEPTIN6, CCDC15, SMARCA1, PRKCE, SLC27A4, ACAT1, NCKAP1, LDHA, AAGAB, SHKBP1, KIAA1586, TOMM5, PTPRB, CEP76, PRSS51,
CPNE1, FPGT, IFI27, LIG1, PPIC, CDC26, DOCK9, PLEKHM3, RUMY2, PEDS1, STRA6, PLA2G3, NFKB2, UBL7, BPIFB2, NRL, TMEM191C, MDP1, SEMA4D, ZSCAN2, ZNG1C, PIWIL4, TJP1, MICOS10, PEX11B,
ZNF182, VPS9D1, RNFT2, SAXO2, PLCXD2, LRRC49, MED20, NUP205, ZFP30, MCM4, RGP1, SRRD, TYW5, CRIM1, PLBD2, PSMA1, SLC39A10, PACSIN2, GAS2L1, FAM241B, DGKA, UCP3, RHEBL1, ZNF703, ZNF28,
LINGO1, MEA1, PFKM, NSDHL, MIF4GD, KDM6A, MEP1A, SF3B3, SLC39A7, THOC7, DYNC2LI1, SCO2, LRRC71, SMIM3, NEGR1, RNF19A, FNDC8, PPCDC, APOOL, DPY19L3, PRELID3A, RGS7BP, H2AJ, CARINH, HRH2,
RBBP5, FASTKD2, URB2, ZNF212, MAGI1, EAPP, ABITRAM, RPS29, PNN, CDC25A, FBXO15, FBN2, MGAT4A, CLIC3, FANCE, ATP6V0A2, HYKK, RABIF, DESI1, ELOVL6, ZNF417, CLCF1, HPCAL4, SORL1, MAPKAPK5,
PODXL2, MED1, CCR4, CA5A, LIMS2, CASC3, ENPEP, CRY2, PKN2, MAZ, ZNF263, PSMA3, LDLR, CPED1, AQR, DPP3, UQCR11, BTC, ZNF117, MRPL45, GJB4, LOC645967, SLC33A1, MPPED2, SNAP25,
G6PC1, SETX, VCL, RXFP3, SART3, MNAT1, CCDC106, RPL36, AHNAK2, ZNF436, MBOAT1, EPN3, VWA3A, TMEM219, METTL5, TSPEAR, GEMIN5, TMEM127, ZNF282, HINT2, H3-3A, NAT14, MBNL3, GABPB2, PIERCE1,
VPS26A, PDE5A, SDHAF1, UMODL1, PRKRA, DPP4, ATP6V0C, FAIM2, CFAP65, BAHCC1, WDHD1, CFAP61, KIF11, NXPH1, HSD17B3, CAMSAP2, SGK1, ARSF, CPT2, KMO, ELOA, ZNF286B, NIBAN1, CLDN19, SPATA1,
WDR11, TNRC6C, ABTB2, RBM23, PIGS, HOXD1, LRCH1, PIAS1, CDK1, USP32, CTU2, DNM3, FBH1, LONRF3, EIF4EBP1, RAB1A, OCLN, AGK, TMSB15A, SLC24A1, TNFSF13, SLC38A1, TMEM192, APOBEC3B, FBXO25,
PDZD8, BBX, PDE8A, SERTAD2, APOC1, PMP22, CT45A1, AASDH, TMEM168, GNRH2, RIN3, CDR2L, EEF1A1, PADI1, MED27, ACAA1, SAC3D1, PAM16, CA4, CEACAM7, DIS3, NYAP1, PRPF3, RAB11FIP2, LYSMD3,
BSCL2, C5orf22, PSMC5, SAPCD2, SCGB2A1, ZFP91, GNPNAT1, TBC1D9, PRR16, SMARCAL1, ACSS1, NOG, UBLCP1, EYS, SEMA6B, NDC80, RYBP, APBB3, ALG8, DLST, ZFYVE1, TBX6, PLOD3, TCTN2, NUDT4,
PSCA, EIF3J, XPO1, GPCPD1, ST14, CENPO, HGS, M6PR, CCNI2, ZMAT5, CASS4, VPS26C, CCNE1, ABLIM1, PP2D1, SLC25A10, SKIL, COX20, PRRC2B, ADK, XRCC5, GPAT4, C11orf24, SPAAR, YTHDF2,
RBMXL1, ZBTB43, BAD, PLAAT1, FYN, NOC2L, PEX14, EP400, EDN2, TLE5, CRK, ZNF784, KCTD15, RPS11, CYB561, FXYD4, EZH2, BCL2L11, CAPN5, TCP1, NMI, HECTD1, RCC1L, PTPN12, BMF,
NCAPD3, PPM1J, SMIM30, CCDC125, INTS5, ST7, ATP13A1, FLOT1, VAV3, PHIP, CHAF1A, BORCS8, BRWD3, LHX9, IPMK, SLITRK3, CASKIN2, FTSJ3, TIMM8A, HSD11B2, MIIP, TCEA1, TMEM143, CSNK1E, RGS19,
TTC32, STUB1, NDUFB5, MCCC1, TOLLIP, PAH, LENEP, CDA, APCS, OTOG, FRAS1, MRPS12, SLC25A1, GPR108, RNF213, SULT1C4, BTN2A2, NRM, ARAP3, TRIM21, ASIC4, SLC27A2, RAD51AP1, LIME1, HIRA,
PLPP2, ZDHHC4, TEN1, SELENOT, POLR2F, AIF1L, KTI12, RAB25, CCND3, HNMT, PARM1, NSUN7, ZNF569, GEMIN2, PLAC1, NTSR2, COQ8A, TMBIM1, ABAT, R3HDM2, ODAD3, PTGR1, ELK4, DUSP14, TIPE3,
ZNF621, PRKAR1A, RBM7, RMI2, TMEM106C, SLX4IP, CNN1, SLC35A5, PGGT1B, ZNF18, EIF1B, DDX6, NOLC1, RABEPK, DCAF5, CACNA1A, ELAVL3, TRIB2, TMEM9, ATAT1, SCUBE1, SRSF8, MINDY2, LHFPL7, TIRAP,
TTC13, CEBPA, LPCAT1, NDUFC2, REPS1, CLDND2, KLLN, RNF32, BAX, TRMT44, DYNC2I1, CTSV, MICU1, MSRB1, CCNY, FOXD1, PDZD9, MTA1, ZMYND10, PDE4A, ORC3, YIPF2, SSH1, SPACA3, SF3B2,
AARS2, POLR3D, PRKCD, GMPPB, METTL18, KRT85, RMI1, MCMBP, MAP4K3, KLK7, BCAP29, CEP350, NOL9, PIEZO2, SIL1, DSCR4, TRNAU1AP, MRPS16, MRPL39, MORC4, CHAC2, DLG3, DHPS, NCAPG2, C12orf60,
LPGAT1, PUS10, ZNF639, PPID, NOCT, CDC42, IL20, SOX12, TAFAZZIN, TMEM131L, MCM3AP, SLC35A3, ANAPC4, C5orf24, HDAC7, MCFD2, LIN28A, TRPM4, CABLES2, CNIH4, THSD8, ECHDC1, CCN2, GRIPAP1, DNAJA4,
E2F1, ACSL5, KIAA1191, EFL1, TULP2, NHS, ETAA1, SLC12A6, CNPY4, FNDC10, PFKFB1, TIMM9, MIF, HOPX, NR2C1, RNF11, ANKRD13D, EPB41L4A, XPOT, TULP4, LARS1, RAD21, RANGRF, ZNF484, ANKRD62,
CAST, GPR156, HSD17B10, TTC23, RTN4RL1, GLI1, ZNF77, ADAP2, RANBP17, GALNT12, TECR, RANBP10, TAF9B, CEP162, ZNF26, TMC8, FAS, ARHGAP1, NOL6, ASCC3, CEACAM5, PRR14, MZT2A, SIX4, CDH26,
MAG, STARD3, ANKRD16, MRGPRF, TRPC4AP, ABCD4, ANO2, GPR148, VILL, ZNF384, INIP, POMT1, GATA5, CDHR1, TOGARAM1, FSD1L, GJB6, ARID5A, SRPK2, TMEM179B, UPK1A, DSN1, IGHMBP2, NUS1, EEF1A2,
FZD2, ZGLP1, MTDH, KICS2, PREX1, TUBAL3, GAB4, RPS27L, PBK, RPL17, ZFYVE21, PHOSPHO2, SHCBP1, FAM110A, BCL7B, KLHL21, RERE, SSB, FDPS, BLMH, RPL17-C18orf32, DENND1B, CEP85L, KCNQ4, PDP1,
ACAP2, EXOSC9, SIM2, RBFOX3, CEP97, IFIT3, SORBS3, GPKOW, ARHGDIA, MRPS7, CDKN2AIP, ACADSB, DLGAP5, KCNQ2, CRYZ, YWHAZ, SLC25A12, ACTG1, GALNT1, RP1, HNRNPUL2-BSCL2, RO60, CALCR, C14orf180, TRGV1,
SKIC8, PDE6D, KCNN4, BBLN, METTL6, AIDA, C14orf132, ZNF114, ABCB10, CHDH, RRM1, PLCH1, NSRP1, DDX41, FBXO36, ZCCHC2, MTPAP, FOXP2, SCG3, SCFD1, PCNX4, GNAQ, SPC25, CASP2, CPLX1,
PRH1, PAFAH1B3, SNTB2, AHCY, RNF10, PRRC2C, ADAM17, LYPD2, PIAS4, NADSYN1, IGHD3-9, APEH, CENPE, ITGA2, ENY2, CRIPT, CCDC183, GGT6, FMN1, HSPB8, IDH3G, TNIP2, AP5M1, S100A5, TCTN3,
EDEM1, GPBP1L1, CHADL, U2SURP, ZNF638, ELF2, MUC12, GALNT11, NBAS, TOP2A, RHOBTB2, BAZ1B, MTBP, DTD2, KTN1, CTSZ, ANAPC10, TXNDC17, TMEM139, CDC37, PRELID2, LTBP2, RBP4, ALDOA, GPC3,
ELMO1, RNF146, PPP1R12B, OBSCN, SGSM1, TBX4, TPI1, FGFR1, RGS16, NBN, ZDHHC16, DPH7, CEPT1, REEP4, MRTFA, AURKC, IFI16, PHF21B, ATP5MC2, UPF3B, SETD3, MIOX, IGLV6-57, RBM27, OR52K1,
LRRC43, INMT, UCK2, ALG9, ADAM9, DGKZ, ZFP64, PARD6B, GTF2F2, MRPL17, ARB2A, PFN2, GRAMD2A, TRMO, UBE2G1, ACSM3, CASP8, KCNJ15, NKAIN1, LMAN1, RABGEF1, CYP26B1, CCDC102A, NHSL2, PPL,
NSUN4, SRRM3, G6PC3, PRR5L, ECE2, FNDC11, MPHOSPH10, CD209, C2orf68, NKAP, POGK, OOEP, SOST, SRFBP1, INSIG1, CAND2, ATG5, SYN3, SAP18, CDV3, SLF2, THBS3, TBX10, CDYL, RPL36A,
SRPK3, TERF2IP, SYNPO, CA8, DNAJC4, FUT2, BAZ2A, ELMOD2, SLC1A7, PCDHA11, RFLNA, TMEM150A, CHMP1B, IL34, SPRTN, CCDC167, RPL14, GABPB1, DEPDC4, TPM1, SULF1, RPL12, RRP9, GSN, SNX22,
EIF3G, ARL3, TTYH2, ARVCF, RAD23B, SMARCAD1, BRPF1, LKAAEAR1, SVIP, KIAA0040, PKD2, ARL6, L3HYPDH, MICB, BNC1, SLC7A9, TRIM66, HEXB, GLRX3, BHLHE41, CYP2B6, GPR160, CARMIL2, CREB3, RBKS,
USP47, PLEKHA8, ACSM1, RPL27, PNPLA8, DNAJC21, HOMER3, SPAG17, TBCEL, HSF2BP, LGALS8, KLHDC9, LMNB2, GGT5, TCIM, RIMS2, GPR176, ZNF180, AP5Z1, RAD51, SH3BP5L, NHSL1, EIF2B5, KCNA1, COA8,
NHLRC3, CHCHD3, ERBB2, NDOR1, CRY1, SLC2A8, SLC48A1, ZNF709, TZMP1, GLOD5, DNAJC11, EAF2, DYRK2, GRM2, RPL10L, SEMA3B, RNF26, PSMB3, CMAS, SUPT20H, JAG1, SAMD4B, USP1, PCSK4, RFC4,
VPS26B, FABP1, RWDD4, GBE1, SPINK4, CALM3, CDC5L, ANKRD50, CHN2, TMED3, DNAH1, TUBB4B, VTI1A, GADL1, FUS, CLTB, HMBOX1, RBBP6, NME7, SLC35F1, AAMDC, CUL3, RNF182, TSEN34, NPSR1,
SCAMP3, RBM15, SMG7, HS3ST3B1, MAL2, SERHL2, FLT1, GPR107, PBRM1, TNFAIP8, C6orf62, STXBP5L, NIPAL2, HEATR5A, MLLT1, GTF3C1, C2orf81, SNX5, SLC5A11, STX4, UACA, SLC41A1, CORO1B, MRPL40, LUC7L2,
DYNLT1, CRELD1, PRUNE2, VPS54, MYF5, FOXO6, PPP4R4, LTBP4, DNMT3B, SCGN, FAM240C, TAF10, PABIR1, ZDHHC12, ZNF37A, MGAT5, PRXL2A, LYPLA1, EXOC3, SURF4, FH, LIG3, TRAPPC1, PEX2, KCNAB2,
MEPCE, UBE2C, PCED1B, SEC24B, NOP58, CDCA2, DNAJC9, BCR, OLFM1, KPNA7, AOC1, GAS2L3, GAK, ABI1, ILDR2, UPK3B, TMEM165, MARCKSL1, VPS72, CTPS1, GDE1, MT1F, XKR7, CLN5, NME3,
FOXL2NB, IDH3B, VMAC, VSIG2, NPHP4, TMEM255B, COPZ2, ZNF468, BMPR1A, KAT14, BCAS3, COPS7B, ADGRF1, SRP9, MINDY4B, HGD, GLUL, INTS9, TMTC3, CENPQ, GOT2, TMEM161B, DNAAF5, AGR2, SPRING,
DNAL1, INA, KIF21A, ABRAXAS1, ROPN1L, B3GNT2, SLC25A25, YKT6, ARHGAP11B, TSPAN9, UPRT, COG6, ANAPC2, ING2, NSG1, NTN5, LAPTM4A, LBHD1, ZNF529, DNAI7, SIRT3, MTMR2, IRS1, SP6, GFI1B,
H2AC20, ATP6V1E2, RGS20, PIK3CG, RBBP8, HPCAL1, NMU, XRCC3, RNASET2, NT5C, ZNF491, CENPC, ERC2, CLASP1, SEC11A, SERTAD4, TRPS1, CTSE, RAB27B, STAR, PCDH7, C7orf25, ATP8B2, DTWD2, GHITM,
CGB1, TECPR1, TFF2, APC2, LRAT, CFAP43, PIP5K1B, TUFM, PFDN5, ATP13A2, PHRF1, EIF1AX, KCNJ13, KIF21B, SMYD4, COA6, TKFC, IGKC, GADD45GIP1, NOL11, ARFGEF2, CC2D1B, TSFM, SDHC, ELMOD1,
RBAK-RBAKDN, CYB5R2, WASHC4, GOLGA8B, FSAF1, PPA2, WDR31, CEACAM21, ZSWIM3, ALDH3B1, ITGB2, NBPF9, C11orf86, ELOF1, JMJD6, RBM47, TFDP1, PGBD4, ANKRD18A, NMB, YY1, S100A11, PDZK1, TNFSF4, IL6ST,
DYNC2I2, SELENOF, ZNF688, SRP54, HYCC1, KDM4A, DISP3, MECP2, TRAPPC5, CETP, LRRD1, DPYSL3, ACTR1A, PHKB, TRAM1, ARIH1, HNF4A, UBXN11, NDUFS3, SBK2, FIG4, ZNF91, TRMT10C, POLR3F, NPEPL1

Transcription factor: NR2F2 (nuclear receptor subfamily 2 group F member 2)
